# nuclear type mitochondrial complex I deficiency 1

Organism: Rattus norvegicus
Source: Rat Genome Database disease ontology annotations
Evidence codes: ISO sequence orthology

A nuclear type mitochondrial complex I deficiency that has material basis in homozygous or compound heterozygous mutation in the NDUFS4 gene on chromosome 5q11.2.

Genes annotated directly (22):
- Foxred1 (FAD-dependent oxidoreductase domain containing 1): ISO from ClinVar PMID:22200994
- Ndufa10 (NADH:ubiquinone oxidoreductase subunit A10): ISO from ClinVar PMID:25741868
- Ndufa11 (NADH:ubiquinone oxidoreductase subunit A11): ISO from ClinVar PMID:25741868
- Ndufaf1 (NADH:ubiquinone oxidoreductase complex assembly factor 1): ISO from ClinVar PMID:25741868
- Ndufaf2 (NADH:ubiquinone oxidoreductase complex assembly factor 2): ISO from ClinVar PMID:16200211
- Ndufaf3 (NADH:ubiquinone oxidoreductase complex assembly factor 3): ISO from ClinVar PMID:25741868
- Ndufaf4 (NADH:ubiquinone oxidoreductase complex assembly factor 4): ISO from ClinVar PMID:25741868
- Ndufaf5 (NADH:ubiquinone oxidoreductase complex assembly factor 5): ISO from ClinVar PMID:25741868
- Ndufaf6 (NADH:ubiquinone oxidoreductase complex assembly factor 6): ISO from ClinVar
- Ndufb11 (NADH:ubiquinone oxidoreductase subunit B11): ISO from ClinVar PMID:25741868
- Ndufs1 (NADH:ubiquinone oxidoreductase core subunit S1): ISO from ClinVar PMID:11349233
- Ndufs2 (NADH:ubiquinone oxidoreductase core subunit S2): ISO from ClinVar PMID:17576681
- Ndufs3 (NADH:ubiquinone oxidoreductase core subunit S3): ISO from ClinVar PMID:17576681
- Ndufs4 (NADH:ubiquinone oxidoreductase subunit S4): ISO from OMIM; ISO from ClinVar PMID:10944442
- Ndufs6 (NADH:ubiquinone oxidoreductase subunit S6): ISO from ClinVar PMID:28492532
- Ndufs7 (NADH:ubiquinone oxidoreductase core subunit S7): ISO from ClinVar PMID:28492532
- Ndufs8 (NADH:ubiquinone oxidoreductase core subunit S8): ISO from ClinVar PMID:25741868
- Ndufv1 (NADH:ubiquinone oxidoreductase core subunit V1): ISO from ClinVar PMID:19073330
- Ndufv2 (NADH:ubiquinone oxidoreductase core subunit V2): ISO from ClinVar PMID:25741868
- Nubpl (NUBP iron-sulfur cluster assembly factor, mitochondrial): ISO from ClinVar PMID:25741868
- Slc25a10 (solute carrier family 25 member 10): ISO from ClinVar PMID:25741868
- Timmdc1 (translocase of inner mitochondrial membrane domain containing 1): ISO from ClinVar PMID:25741868

Identifier: DOID:0112074
Synonyms: MC1DN1
Parent terms: is a autosomal recessive disease; is a nuclear type mitochondrial complex I deficiency
